Organism: Drosophila melanogaster
Source: Gene Ontology annotations
Aspect: biological process
Evidence codes: IBA biological aspect of ancestor; IDA direct assay; IGI genetic interaction; IMP mutant phenotype; ISS sequence or structural similarity

Genes annotated directly (27):
- AMPKalpha (AMP-activated protein kinase alpha subunit): involved in, ISS PMID:36493962
- Atg7 (Autophagy-related 7): involved in, IMP PMID:18794330
- Buffy (buffy): involved in, IMP PMID:18794330
- CG12541 (uncharacterized protein): involved in, IBA
- CG33143 (uncharacterized protein): involved in, IGI with Atg1, Atg13 PMID:37722048; IBA
- Dcp-1 (Death caspase-1): involved in, IMP PMID:18794330
- Debcl (Death executioner Bcl-2): involved in, IMP PMID:18794330
- gig (gigas): involved in, IMP PMID:18474623; IBA
- hid (head involution defective): involved in, IMP PMID:18794330
- Hsp67Bc (Heat shock gene 67Bc): involved in, IMP PMID:20858900
- Miga (Mitoguardin): involved in, IMP PMID:36323251
- mts (microtubule star): involved in, IMP PMID:22330894
- Nprl3 (Nitrogen permease regulator-like 3): involved in, IGI with Wdr24 PMID:27166823
- p53 (p53): involved in, IMP PMID:18794330
- Pp2A-29B (Protein phosphatase 2A at 29B): involved in, IMP PMID:22330894
- Pten (Phosphatase and tensin homolog): involved in, IMP PMID:22952930
- Ptpmeg2 (Protein tyrosine phosphatase Meg2): involved in, IMP PMID:33112705
- Rheb (Ras homolog enriched in brain): involved in, IMP PMID:22952930
- S6k (Ribosomal protein S6 kinase): involved in, IMP PMID:22952930
- Sesn (Sestrin): involved in, IBA
- sima (similar): involved in, IMP PMID:23800266
- srp (serpent): involved in, IMP PMID:22330894
- Sting (sting): involved in, IDA PMID:29934091; IBA
- Tsc1 (Tsc1): involved in, IMP PMID:18474623
- wdb (widerborst): involved in, IMP PMID:22330894
- Wdr24 (WD repeat domain 24): involved in, IGI with Nprl3 PMID:27166823; IMP PMID:27166823; IBA
- wrd (well-rounded): involved in, IMP PMID:22330894

Further genes annotated to more specific terms (19):
- Aduk (Another Drosophila Unc-51-like kinase)
- CanA1 (Calcineurin A1)
- CG6878 (uncharacterized protein)
- fbl (fumble)
- hpo (hippo)
- Mitf (mitf)
- ntc (nutcracker)
- park (parkin)
- Pdzd8 (PDZ domain containing 8)
- Rab21 (Rab21)
- Rab3GAP1 (RAB3 GTPase activating protein subunit 1)
- Sbf (SET domain binding factor)
- Sod1 (Superoxide dismutase 1)
- Sod2 (Superoxide dismutase 2 (Mn))
- Synj (Synaptojanin)
- Traf-like (TNF-receptor-associated factor-like)
- tty (tweety)
- Ubc6 (Ubiquitin conjugating enzyme 6)
- wts (warts)

GO term: positive regulation of macroautophagy
Any process, such as recognition of nutrient depletion, that activates or increases the rate of macroautophagy to bring cytosolic macromolecules to the vacuole/lysosome for degradation.
Identifier: GO:0016239
Synonyms: positive regulation of starvation-induced autophagy; up regulation of macroautophagy; up-regulation of macroautophagy; upregulation of macroautophagy
Parent terms: is a positive regulation of autophagy; is a regulation of macroautophagy
Regulates: positively regulates macroautophagy
Child terms with annotated genes: positive regulation of autophagosome maturation (4); positive regulation of mitophagy (11); positive regulation of lipophagy (4); positive regulation of autophagosome assembly (4)
